Organism: Homo sapiens
Source: Human Phenotype Ontology gene annotations

Genes with this phenotype in their diseases (15):
- SAT1 (spermidine/spermine N1-acetyltransferase 1): Pediatric systemic lupus erythematosus (ORPHA:93552, frequent)
- SPP1 (secreted phosphoprotein 1): Pediatric systemic lupus erythematosus (ORPHA:93552, frequent)
- CFB (complement factor B): atypical hemolytic-uremic syndrome with B factor anomaly (OMIM:612924)
- IRAK1 (interleukin 1 receptor associated kinase 1): Pediatric systemic lupus erythematosus (ORPHA:93552, frequent)
- THBD (thrombomodulin): atypical hemolytic-uremic syndrome with thrombomodulin anomaly (OMIM:612926)
- CFHR3 (complement factor H related 3): hemolytic uremic syndrome, atypical, susceptibility to, 1 (OMIM:235400)
- HELLPAR (HELLP associated long non-coding RNA): HELLP syndrome (ORPHA:244242, occasional)
- CD46 (CD46 molecule): HELLP syndrome (ORPHA:244242, occasional); atypical hemolytic-uremic syndrome with MCP/CD46 anomaly (OMIM:612922, 2/2)
- CFI (complement factor I): HELLP syndrome (ORPHA:244242, occasional); atypical hemolytic-uremic syndrome with I factor anomaly (OMIM:612923, 3/5)
- C3 (complement C3): atypical hemolytic-uremic syndrome with C3 anomaly (OMIM:612925)
- ADAMTS13 (ADAM metallopeptidase with thrombospondin type 1 motif 13): congenital thrombotic thrombocytopenic purpura (OMIM:274150)
- CFH (complement factor H): HELLP syndrome (ORPHA:244242, occasional); hemolytic uremic syndrome, atypical, susceptibility to, 1 (OMIM:235400)
- CFHR1 (complement factor H related 1): hemolytic uremic syndrome, atypical, susceptibility to, 1 (OMIM:235400)
- STAT4 (signal transducer and activator of transcription 4): Pediatric systemic lupus erythematosus (ORPHA:93552, frequent)
- GNA14 (G protein subunit alpha 14): Kaposiform hemangioendothelioma (ORPHA:2122, frequent)

Phenotype: Microangiopathic hemolytic anemia
Identifier: HP:0001937
Synonyms: Microangiopathic hemolytic anaemia
Parent terms: is a Hemolytic anemia
